Organism: Rattus norvegicus
Source: miEAA, miRWalk GO mature

microRNAs (7):
rno-miR-132-3p, rno-miR-664-3p, rno-miR-292-5p, rno-miR-29b-3p, rno-miR-338-3p, rno-miR-290, rno-miR-125a-5p

microRNA set: GO0060033 anatomical structure regression
